# molecular function inhibitor activity

Organism: Caenorhabditis elegans
Source: Gene Ontology annotations
Aspect: molecular function
Evidence codes: IBA biological aspect of ancestor; IPI physical interaction

A molecular function regulator that inhibits or decreases the activity of its target via non-covalent binding that does not result in covalent modification to the target.

Genes annotated directly (2):
- hmp-2 (Armadillo/beta-catenin-like repeat protein;Beta-catenin-like protein hmp-2): enables, IPI with hmr-1 PMID:25850673
- ZK632.2 (uncharacterized protein): enables, IBA

Further genes annotated to more specific terms (117):
- timp-1 (NTR domain-containing protein)
- srp-8 (Serpin domain-containing protein)
- ZK287.4 (BPTI/Kunitz inhibitor domain-containing protein)
- pmlr-1 (FHA domain-containing protein)
- cdc-48.3 (ATPase family protein 2 homolog)
- F13D2.1 (Alpha-2-macroglobulin domain-containing protein)
- F37A4.2 (PRKRIP1 family protein)
- F22E12.1 (BPTI/Kunitz inhibitor domain-containing protein)
- sto-6 (Band 7 domain-containing protein)
- szy-2 (Protein phosphatase inhibitor 2)
- Y57E12AR.1 (BPTI/Kunitz inhibitor domain-containing protein)
- F32D8.7 (BPTI/Kunitz inhibitor domain-containing protein)
- mec-9 (Kunitz/Bovine pancreatic trypsin inhibitor domain protein)
- C54D10.10 (BPTI/Kunitz inhibitor domain-containing protein)
- kin-2 (cAMP-dependent protein kinase regulatory subunit)
- tep-1 (TEP1-F)
- mai-2 (ATPase inhibitor mai-2, mitochondrial)
- tag-68 (Mothers against decapentaplegic homolog)
- ZK813.6 (Kazal-like domain-containing protein)
- K10H10.7 (Protein phosphatase 1 regulatory subunit 11)
- tag-290 (BPTI/Kunitz inhibitor domain-containing protein)
- sut-6 (FHA domain-containing protein)
- srp-2 (Serpin domain-containing protein)
- sto-4 (Stomatin-4)
- unc-1 (Band 7 domain-containing protein;Protein unc-1)
- Y39E4B.6 (IK cytokine;Smad nuclear-interacting protein 1)
- tag-196 (Cathepsin F)
- W05B2.2 (BPTI/Kunitz inhibitor domain-containing protein)
- T23G7.3 (G-patch domain-containing protein)
- lem-4 (Ankyrin repeat and LEM domain-containing protein 2 homolog)
- nsy-4 (Clc-like protein)
- mec-2 (Band 7 domain-containing protein;Mechanosensory protein 2)
- F54E2.2 (WAP domain-containing protein)
- gei-17 (E3 SUMO-protein ligase gei-17)
- Y43F8B.3 (BPTI/Kunitz inhibitor domain-containing protein)
- egg-4 (Inactive protein-tyrosine phosphatase egg-4)
- K11D12.13 (BPTI/Kunitz inhibitor domain-containing protein)
- plc-1 (1-phosphatidylinositol 4,5-bisphosphate phosphodiesterase epsilon-1;Phosphoinositide phospholipase C)
- inx-19 (Innexin-19)
- crim-1 (Cysteine-rich motor neuron 1 protein;Cysteine-rich motor neuron 1 protein-like)
- Y55F3BR.2 (BPTI/Kunitz inhibitor domain-containing protein;EB domain-containing protein)
- ZK945.8 (PPP1R11/YPI1 family protein)
- gfi-2 (ANK_REP_REGION domain-containing protein)
- csp-3 (Non-catalytic caspase homolog csp-3)
- oaz-1 (Ornithine decarboxylase antizyme)
- F30H5.3 (BPTI/Kunitz inhibitor domain-containing protein)
- K02G10.5 (Solute carrier organic anion transporter family member)
- K11D12.6 (BPTI/Kunitz inhibitor domain-containing protein)
- C39B5.5 (Cystatin domain-containing protein)
- sbt-1 (Neuroendocrine protein 7B2)
- ensa-1 (mRNA stability protein)
- T27E4.5 (WAP domain-containing protein)
- mlt-11 (Papilin)
- lev-9 (Protein lev-9)
- Y49G5A.1 (BPTI/Kunitz inhibitor domain-containing protein)
- uri-1 (Unconventional prefoldin RPB5 interactor)
- mec-1 (BPTI/Kunitz inhibitor domain-containing protein;CRE-MEC-1 protein;Papilin)
- wee-1.3 (Membrane-associated tyrosine- and threonine-specific cdc2-inhibitory kinase wee-1.3)
- mig-6 (Papilin)
- piit-1 (BPTI/Kunitz inhibitor domain-containing protein)
- K12G11.6 (BPTI/Kunitz inhibitor domain-containing protein)
- C10G8.2 (BPTI/Kunitz inhibitor domain-containing protein)
- fnip-2 (UDENN FNIP1/2-type domain-containing protein)
- kin-29 (Serine/threonine-protein kinase kin-29)
- wnk-1 (Serine/threonine-protein kinase WNK)
- T21D12.12 (BPTI/Kunitz inhibitor domain-containing protein)
- mai-1 (ATPase inhibitor mai-1, mitochondrial)
- T28C12.6 (WAP domain-containing protein)
- ZC84.1 (uncharacterized protein)
- C49H3.16 (BPTI/Kunitz inhibitor domain-containing protein)
- F53B1.8 (Solute carrier organic anion transporter family member)
- srp-7 (Serpin domain-containing protein)
- unc-24 (Band 7 domain-containing protein)
- C10G8.3 (BPTI/Kunitz inhibitor domain-containing protein)
- C07H6.2 (E3 ubiquitin-protein ligase PPP1R11)
- C34F6.1 (BPTI/Kunitz inhibitor domain-containing protein)
- cpi-2 (Cystatin cpi-2)
- K11D12.11 (BPTI/Kunitz inhibitor domain-containing protein)
- F47E1.4 (Solute carrier organic anion transporter family member)
- agr-1 (Agrin)
- cpg-23 (BPTI/Kunitz inhibitor domain-containing protein)
- E01G6.1 (BPTI/Kunitz inhibitor domain-containing protein)
- cpi-1 (Cystatin cpi-1)
- F29G6.1 (Kazal-like domain-containing protein)
- sti-1 (Stress-induced-phosphoprotein 1)
- F55C10.5 (Protein phosphatase 1 regulatory subunit 14B)
- C08G9.2 (uncharacterized protein)
- gfrp-1 (GTP cyclohydrolase 1 feedback regulatory protein)
- rei-1 (Guanine nucleotide exchange factor rei-1)
- R12A1.3 (BPTI/Kunitz inhibitor domain-containing protein;Kunitz/Bovine pancreatic trypsin inhibitor domain protein)
- sto-1 (Band 7 domain-containing protein;Stomatin-1)
- elt-2 (Transcription factor elt-2)
- T21D12.7 (BPTI/Kunitz inhibitor domain-containing protein)
- F46H5.2 (Protein kinase domain-containing protein)
- F47E1.2 (Solute carrier organic anion transporter family member)
- K09E9.4 (NET domain-containing protein)
- B0222.5 (BPTI/Kunitz inhibitor domain-containing protein)
- Y92H12A.2 (E3 ubiquitin-protein ligase;HECT-type E3 ubiquitin transferase)
- srp-6 (Serpin domain-containing protein)
- rcan-1 (Calcipressin-like protein)
- rei-2 (Guanine nucleotide exchange factor rei-2)
- kal-1 (WAP-type 'four-disulfide core)
- T22F7.3 (BPTI/Kunitz inhibitor domain-containing protein)
- cki-1 (Cyclin-dependent kinase inhibitor 1)
- C15C8.4 (Alpha-2-macroglobulin RAP C-terminal domain-containing protein)
- ZC504.1 (BPTI/Kunitz inhibitor domain-containing protein)
- C02F12.5 (BPTI/Kunitz inhibitor domain-containing protein C02F12.5)
- Y70G10A.3 (Solute carrier organic anion transporter family member)
- K10D3.4 (BPTI/Kunitz inhibitor domain-containing protein)
- srp-1 (Serpin domain-containing protein)
- mel-11 (cGMP-dependent protein kinase interacting domain-containing protein)
- bli-5 (Kunitz-type protein bli-5)
- K11D12.7 (BPTI/Kunitz inhibitor domain-containing protein)
- srp-3 (Serpin domain-containing protein)
- ZC84.6 (BPTI/Kunitz inhibitor domain-containing protein)
- cri-2 (Putative metalloproteinase inhibitor tag-225)
- spon-1 (Spondin-1)

Identifier: GO:0140678
Parent terms: is a molecular function regulator activity
Child terms with annotated genes: enzyme inhibitor activity (101); signaling receptor inhibitor activity (1); ATPase inhibitor activity (4); transcription regulator inhibitor activity (3); transporter inhibitor activity (10)
